Lactose Intolerance, Adult Type
Homo sapiens, DisGeNET, all sources

UMLS: C0268181
Class: Disease or Syndrome

Score 0.3 or more (1):
MCM6

Score 0.1 to 0.3 (1):
LCT

Score below 0.1, mostly text-mined (5):
- GLB1 (galactosidase beta 1)
- CFTR (CF transmembrane conductance regulator)
- SLC26A3 (solute carrier family 26 member 3)
- PTH (parathyroid hormone)
- DDX43 (DEAD-box helicase 43)
